Organism: Rattus norvegicus
Source: Gene Ontology annotations
Aspect: biological process
Evidence codes: IEA electronic annotation; IMP mutant phenotype

Genes annotated directly (2):
- Slc18a1 (solute carrier family 18 member A1): involved in, IEA
- Slc18a2 (solute carrier family 18 member A2): involved in, IMP PMID:16926160; IEA

Further genes annotated to more specific terms (14):
- Asic1 (acid sensing ion channel subunit 1)
- Ggcx (gamma-glutamyl carboxylase)
- Gnao1 (G protein subunit alpha o1)
- Gpm6b (glycoprotein m6b)
- Htr6 (5-hydroxytryptamine receptor 6)
- Nf1 (neurofibromin 1)
- Nos1 (nitric oxide synthase 1)
- Pnkd (PNKD metallo-beta-lactamase domain containing)
- Ppp1r9a (protein phosphatase 1, regulatory subunit 9A)
- Prkn (parkin RBR E3 ubiquitin protein ligase)
- Slc30a1 (solute carrier family 30 member 1)
- Snca (synuclein alpha)
- Syt1 (synaptotagmin 1)
- Syt4 (synaptotagmin 4)

GO term: negative regulation of neurotransmitter transport
Any process that stops, prevents, or reduces the frequency, rate or extent of the directed movement of a neurotransmitter into, out of or within a cell, or between cells, by means of some agent such as a transporter or pore.
Identifier: GO:0051589
Synonyms: down regulation of neurotransmitter transport; down-regulation of neurotransmitter transport; downregulation of neurotransmitter transport
Parent terms: is a negative regulation of transport; is a regulation of neurotransmitter transport
Regulates: negatively regulates neurotransmitter transport
Child terms with annotated genes: negative regulation of neurotransmitter secretion (11); negative regulation of neurotransmitter uptake (4)
